GO term: copper ion transmembrane transporter activity
Species: Mus musculus
Database: Gene Ontology annotations
Description: Enables the transfer of copper (Cu) ions from one side of a membrane to the other.
Identifier: GO:0005375
Parent terms: is a transition metal ion transmembrane transporter activity
Child terms with annotated genes: P-type divalent copper transporter activity (1); P-type monovalent copper transporter activity (2)
Aspect: molecular function
Evidence codes: IBA biological aspect of ancestor; IDA direct assay; IEA electronic annotation; IMP mutant phenotype; ISO sequence orthology; ISS sequence or structural similarity

Genes annotated directly (8):
- Atp7a (ATPase, copper transporting, alpha polypeptide): enables, IMP (occurs in fibroblast) PMID:10332039; IEA; ISO
- Atp7b (ATPase, copper transporting, beta polypeptide): enables, ISO; IEA
- Mmgt2 (membrane magnesium transporter 2): enables, IDA PMID:18057121
- Slc11a2 (solute carrier family 11 (proton-coupled divalent metal ion transporters), member 2): enables, ISO; IEA
- Slc31a1 (solute carrier family 31, member 1): enables, IDA PMID:11391005; IMP (occurs in embryonic cell (metazoa)) PMID:12177073; IMP PMID:16847145; IEA; 3 more
- Slc31a2 (solute carrier family 31, member 2): enables, ISS; ISO
- Slc39a11 (solute carrier family 39 (metal ion transporter), member 11): enables, IDA PMID:23643525
- Slc46a3 (solute carrier family 46, member 3): enables, IDA (part of cellular response to 2,3,7,8-tetrachlorodibenzodioxine; occurs in hepatocyte; occurs in lysosomal membrane) PMID:33436590

Shown not to apply (1):
- Slc31a2 : enables, IMP PMID:24167251
